metathoracic neuromere
Drosophila melanogaster, Alliance of Genome Resources curated wild-type expression

Any neuromere (FBbt:00005140) that is part of some metathoracic segment (FBbt:00000019).

Identifier: FBbt:00004092
Parent terms: is a thoracic neuromere; part of metathoracic segment
Child terms with annotated genes: embryonic metathoracic neuromere (2); adult metathoracic neuromere (1); larval metathoracic neuromere (2)

Genes expressed here (6):
- br (broad): (prepupal stage P1, immunohistochemistry) PMID:19883497; (late third instar larval stage, immunohistochemistry) PMID:19883497
- fru (fruitless): (adult stage, in situ reporter) PMID:19679073
- mGluR (metabotropic Glutamate Receptor): (adult stage, immunohistochemistry) PMID:11536189
- Sema1a (Semaphorin 1a): (pupal stage P6, immunohistochemistry) PMID:12436113; (prepupal stage P3, immunohistochemistry) PMID:12436113; 4 more
- Tk (Tachykinin): (pharate adult stage P12(i), immunohistochemistry) PMID:10801863; (pupal stage P5(i), immunohistochemistry) PMID:10801863; 39 more
- Ubx (Ultrabithorax): (pupal stage, immunohistochemistry) PMID:23536569

Further genes annotated to more specific terms (3):
Antp, gcm, pain
